# UC-2 iModulon

Organism: Escherichia coli K-12 MG1655
Source: iModulonDB, dataset precise1k
Method: independent component analysis of an RNA expression compendium
Expression variance explained: 1.77%

Member genes:
- cra (b0080): DNA-binding transcriptional dual regulator Cra [Transcription]
- sfsA (b0146): putative DNA-binding transcriptional regulator of maltose metabolism [Transcription]
- dxr (b0173): 1-deoxy-D-xylulose 5-phosphate reductoisomerase [Lipid transport and metabolism]
- yaiZ (b0380): DUF2754 domain-containing protein YaiZ [Function unknown]
- glsA (b0485): glutaminase 1 [Amino acid transport and metabolism]
- ylbH (b0499): putative RHS domain-containing protein YlbH [Cell wall/membrane/envelope biogenesis]
- glxK (b0514): glycerate 2-kinase 2 [Carbohydrate transport and metabolism]
- acrZ (b0762): multidrug efflux pump accessory protein AcrZ [Intracellular trafficking, secretion, and vesicular transport]
- ybhC (b0772): outer membrane lipoprotein YhbC [Cell wall/membrane/envelope biogenesis]
- fsaA (b0825): fructose-6-phosphate aldolase 1 [Carbohydrate transport and metabolism]
- potH (b0856): putrescine ABC transporter membrane subunit PotH [Inorganic ion transport and metabolism]
- hcr (b0872): NADH oxidoreductase [Energy production and conversion]
- cydD (b0887): glutathione/L-cysteine ABC exporter subunit CydD [Inorganic ion transport and metabolism]
- ycaR (b0917): UPF0434 family protein YcaR [Function unknown]
- kdsB (b0918): 3-deoxy-manno-octulosonate cytidylyltransferase [Cell wall/membrane/envelope biogenesis]
- mukF (b0922): chromosome partitioning protein MukF [Cell cycle control, cell division, chromosome partitioning]
- aspC (b0928): aspartate aminotransferase [Amino acid transport and metabolism]
- pepN (b0932): aminopeptidase N [Amino acid transport and metabolism]
- zapC (b0946): cell division protein ZapC [Cell cycle control, cell division, chromosome partitioning]
- hyaA (b0972): hydrogenase 1 small subunit [Energy production and conversion]
- ymcE (b0991): protein YmcE [Function unknown]
- csgC (b1043): inhibitor of CsgA amyloid formation [Cell wall/membrane/envelope biogenesis]
- yceM (b1068): putative oxidoreductase YceM [Function unknown]
- potB (b1125): spermidine preferential ABC transporter membrane subunit PotB [Inorganic ion transport and metabolism]
- ompW (b1256): outer membrane protein W [Cell wall/membrane/envelope biogenesis]
- abgA (b1338): p-aminobenzoyl-glutamate hydrolase subunit A [Amino acid transport and metabolism]
- ldhA (b1380): D-lactate dehydrogenase [Energy production and conversion]
- ydcV (b1443): putative ABC transporter membrane subunit YdcV [Inorganic ion transport and metabolism]
- patD (b1444): gamma-aminobutyraldehyde dehydrogenase [Energy production and conversion]
- sra (b1480): 30S ribosomal subunit protein S22 [Translation, ribosomal structure and biogenesis]
- ydgH (b1604): DUF1471 domain-containing protein YdgH [Function unknown]
- yodC (b1957): protein YodC [Function unknown]
- yedI (b1958): conserved inner membrane protein YedI [Function unknown]
- yedA (b1959): putative transporter YedA [Amino acid transport and metabolism]
- cobT (b1991): nicotinate-nucleotide--dimethylbenzimidazole phosphoribosyltransferase [Nucleotide transport and metabolism]
- cobS (b1992): cobalamin 5'-phosphate synthase [Coenzyme transport and metabolism]
- yegR (b2085): uncharacterized protein YegR
- mrp (b2113): P-loop NTPase family protein [Cell cycle control, cell division, chromosome partitioning]
- yfaZ (b2250): putative porin YfaZ [Function unknown]
- nuoK (b2279): NADH:quinone oxidoreductase subunit K [Energy production and conversion]
- nuoJ (b2280): NADH:quinone oxidoreductase subunit J [Energy production and conversion]
- nuoI (b2281): NADH:quinone oxidoreductase subunit I [Energy production and conversion]
- dedA (b2317): DedA family protein DedA [Function unknown]
- truA (b2318): tRNA pseudouridine(38-40) synthase [Translation, ribosomal structure and biogenesis]
- alaC (b2379): glutamate--pyruvate aminotransferase AlaC [Amino acid transport and metabolism]
- glk (b2388): glucokinase [Nucleotide transport and metabolism]
- maeB (b2463): malate dehydrogenase [Energy production and conversion]
- guaB (b2508): inosine 5'-monophosphate dehydrogenase [Nucleotide transport and metabolism]
- ascG (b2714): DNA-binding transcriptional repressor AscG [Transcription]
- rpoS (b2741): RNA polymerase, sigma S (sigma 38) factor [Transcription]
- nlpD (b2742): murein hydrolase activator NlpD [Cell cycle control, cell division, chromosome partitioning]
- ygbE (b2749): conserved inner membrane protein YgbE [Function unknown]
- cysC (b2750): adenylyl-sulfate kinase [Nucleotide transport and metabolism]
- queE (b2777): putative 7-carboxy-7-deazaguanine synthase QueE [Nucleotide transport and metabolism]
- rlmD (b2785): 23S rRNA m(5)U1939 methyltransferase [Translation, ribosomal structure and biogenesis]
- gcvP (b2903): glycine decarboxylase [Amino acid transport and metabolism]
- yggR (b2950): Type II/IV secretion system family protein [Cell motility]
- yggN (b2958): putative EcfF [Function unknown]
- hybC (b2994): hydrogenase 2 large subunit [Energy production and conversion]
- rfaE (b3052): fused heptose 7-phosphate kinase/heptose 1-phosphate adenyltransferase [Nucleotide transport and metabolism]
- ygiF (b3054): inorganic triphosphatase [Function unknown]
- yraR (b3152): putative nucleoside-diphosphate-sugar epimerase [Carbohydrate transport and metabolism]
- yhbO (b3153): protein/nucleic acid deglycase 2 [Function unknown]
- yrdB (b3280): conserved protein YrdB [Function unknown]
- aroE (b3281): shikimate dehydrogenase [Amino acid transport and metabolism]
- kefG (b3351): protein required for KefB activity [Function unknown]
- pabA (b3360): aminodeoxychorismate synthase subunit 2 [Amino acid transport and metabolism]
- trpS (b3384): tryptophan--tRNA ligase [Translation, ribosomal structure and biogenesis]
- asd (b3433): aspartate-semialdehyde dehydrogenase [Amino acid transport and metabolism]
- livJ (b3460): branched chain amino acid/phenylalanine ABC transporter periplasmic binding protein [Amino acid transport and metabolism]
- ftsE (b3463): cell division protein FtsE [Cell cycle control, cell division, chromosome partitioning]
- ftsY (b3464): signal recognition particle receptor [Cell cycle control, cell division, chromosome partitioning]
- yhhH (b3483): PF15631 family protein YhhH [Function unknown]
- bcsQ (b3534): cellulose biosynthesis protein [Cell cycle control, cell division, chromosome partitioning]
- yhjR (b3535): PF10945 family protein YhjR [Function unknown]
- dppB (b3543): dipeptide ABC transporter membrane subunit DppB [Amino acid transport and metabolism]
- xylB (b3564): xylulokinase [Nucleotide transport and metabolism]
- rbsD (b3748): D-ribose pyranase [Carbohydrate transport and metabolism]
- ilvY (b3773): DNA-binding transcriptional dual regulator IlvY [Transcription]
- dapF (b3809): diaminopimelate epimerase [Amino acid transport and metabolism]
- yigA (b3810): conserved protein YigA [Function unknown]
- zraR (b4004): DNA-binding transcriptional activator ZraR [Transcription]
- yjaA (b4011): stress response protein [Function unknown]
- pgi (b4025): glucose-6-phosphate isomerase [Nucleotide transport and metabolism]
- ghxP (b4064): guanine/hypoxanthine transporter GhxP [Function unknown]
- yjdI (b4126): PF06902 family protein YjdI [Function unknown]
- nsrR (b4178): DNA-binding transcriptional repressor NsrR [Transcription]
- lptF (b4261): lipopolysaccharide transport system protein LptF [Function unknown]
- yjjU (b4377): putative patatin-like phospholipase YjjU [Function unknown]
- yjjV (b4378): putative DNase YjjV [Replication, recombination and repair]
- lplA (b4386): lipoate--protein ligase A [Translation, ribosomal structure and biogenesis]
- ytjB (b4387): protein Smp [Translation, ribosomal structure and biogenesis]
- hokB (b4428): toxin HokB [Function unknown]
- yghX (b4658): putative hydrolase fragment [Secondary metabolites biosynthesis, transport, and catabolism]
- yneO (b4696): AIDA-I family autotransporter YneO [Intracellular trafficking, secretion, and vesicular transport]
- ybgU (b4735): protein YbgU

Function: Unknown
Category: Uncharacterized
